Organism: Drosophila melanogaster
Source: FlyBase phenotype annotations (phenotypic class, or the anatomical structure affected)

Genes whose perturbation gives this phenotype (1):
- Poxn (Pox neuro): Poxn<ΔM22-B5> PMID:12421707

Phenotype: mesothoracic leg taste bristle
Spine shaped gustatory bristle, between 12-45 micrometers long, found on the mesothoracic (2nd) leg of the adult. There are approximately 30 of these bristles per mesothoracic leg.
Identifier: FBbt:00004363
Synonyms: 2nd leg gustatory bristle; 2nd leg taste bristle; mesothoracic leg gustatory bristle
Parent terms: is a mesothoracic bristle; is a mesothoracic leg sensillum; is a leg taste bristle
